# brain (part 9 of 9)

Organism: Danio rerio
Source: Alliance of Genome Resources curated wild-type expression
Aspect: zebrafish anatomy
Further genes annotated only to more specific terms: 2535

Cavitated compound organ which is comprised of gray and white matter and surrounds the cerebral ventricular system.

Genes expressed here, continued:
- stim1a: (Adult, RT-PCR) PMID:30889933
- stim1b: (Adult, RT-PCR) PMID:30889933
- stim2a: (Adult, RT-PCR) PMID:30889933
- stim2b: (Adult, RT-PCR) PMID:30889933
- sting1: (Adult, RT-PCR) PMID:32285982
- stk25b: (Hatching:Long-pec, RNA in situ) PMID:22182521
- stm: (Segmentation:10-13 somites, RNA in situ)
- stmn1a: (Adult, RNA in situ) PMID:17022405
- stmn2a: (Hatching:Long-pec, RNA in situ) PMID:20621975; (Larval:Day 4, RNA in situ) PMID:20621975; 1 more
- stmn2b: (Larval:Protruding-mouth, RNA in situ) PMID:20621975; (Hatching:Long-pec, RNA in situ) PMID:20621975; 1 more
- stmn4l: (Pharyngula:High-pec, RNA in situ); (Hatching:Long-pec, RNA in situ)
- strap: (Larval:Protruding-mouth, RNA in situ) PMID:32218991
- stub1: (Adult, RT-PCR) PMID:34630034
- stum: (Pharyngula:Prim-5, RNA in situ)
- stx1b: (Larval:Days 7-13, RNA in situ) PMID:30534049; (Larval:Protruding-mouth, RNA in situ) PMID:30534049
- stxbp1b (syntaxin binding protein 1b): (Adult, RNA-seq) PMID:34083748
- stxbp2: (Adult, RT-PCR) PMID:17937501
- sult4a1: (Adult, western) PMID:25934576
- sumo1: (Hatching:Long-pec, RNA in situ) PMID:19704416; (Pharyngula:Prim-5, RNA in situ) PMID:19704416
- sumo2b: (Hatching:Long-pec, RNA in situ) PMID:19704416; (Pharyngula:Prim-5, RNA in situ) PMID:19704416
- sumo3a: (Pharyngula:Prim-5, RNA in situ) PMID:19704416; (Hatching:Long-pec, RNA in situ) PMID:19704416
- supt5h: (Pharyngula:Prim-5, immunohistochemistry) PMID:18978947
- suv39h1a: (Adult, RT-PCR) PMID:16980612
- suv39h1b: (Hatching:Long-pec, RNA in situ); (Pharyngula:Prim-25, RNA in situ)
- sv2: (Pharyngula:Prim-5, RNA in situ)
- swap70b: (Pharyngula:High-pec, RNA in situ); (Hatching:Long-pec, RNA in situ); 2 more
- syn1: (Adult, RNA-seq) PMID:34083748; (Adult, RT-PCR) PMID:25239370
- syn2a: (Adult, RT-PCR) PMID:25239370; (Adult, RT-PCR) PMID:32859696
- syn2b: (Adult, RT-PCR) PMID:25239370
- syn3: (Adult, RT-PCR) PMID:25239370
- syngap1a: (Adult, RNA-seq) PMID:34083748
- synj1: (Adult, western) PMID:19827152; (Larval:Days 7-13, western) PMID:19827152; 7 more
- sypa: (Adult, RNA-seq) PMID:41456616
- sypb: (Juvenile:Days 45-89, RT-PCR) PMID:33200539
- syt1a: (Hatching:Long-pec, RNA in situ); (Pharyngula:Prim-25, RNA in situ); 6 more
- syt1b: (Adult, RT-PCR) PMID:34468021
- syt2a (synaptotagmin IIa): (Adult, RT-PCR) PMID:34468021
- syt2b: (Adult, RT-PCR) PMID:34468021
- syt5a: (Adult, RT-PCR) PMID:34468021
- syt5b (synaptotagmin Vb): (Adult, RT-PCR) PMID:34468021
- syt7a (synaptotagmin VIIa): (Adult, RT-PCR) PMID:34468021
- syt7b: (Adult, RT-PCR) PMID:34468021
- tac1: (Adult, RT-PCR) PMID:22430310
- tac3a: (Larval:Days 14-20, RT-PCR) PMID:22689988; (Juvenile:Days 45-89, RT-PCR) PMID:28359084; 3 more
- tac3b: (Adult, RT-PCR) PMID:22430310; (Juvenile:Days 45-89, RT-PCR) PMID:22689988
- tacr3a: (Juvenile:Days 45-89, RT-PCR) PMID:22689988
- tacr3l: (Juvenile:Days 45-89, RT-PCR) PMID:22689988
- tafa2: (Larval:Protruding-mouth, RNA in situ) PMID:29339520
- tafa3a (TAFA chemokine like family member 3a): (Larval:Protruding-mouth, RNA in situ) PMID:29339520
- tafa3b: (Larval:Protruding-mouth, RNA in situ) PMID:29339520
- tafa4b: (Larval:Protruding-mouth, RNA in situ) PMID:29339520
- tafa5a: (Larval:Protruding-mouth, RNA in situ) PMID:29339520
- tafa5b: (Larval:Protruding-mouth, RNA in situ) PMID:29339520
- tafazzin: (Adult, RT-PCR) PMID:29494608
- taok2a: (Pharyngula:Prim-5, RNA in situ) PMID:22566537
- taok2b: (Pharyngula:Prim-5, RNA in situ) PMID:22566537
- tap2a: (Adult, RT-PCR) PMID:16799861
- tap2c: (Adult, RT-PCR) PMID:15984772
- tardbpa: (Pharyngula:Prim-5, RNA in situ) PMID:23457265; (Larval:Day 6, RNA in situ) PMID:17984093; 6 more
- tardbpb: (Larval:Protruding-mouth, RNA in situ) PMID:17984093; (Larval:Day 5, RNA in situ) PMID:23457265; 5 more
- tars2: (Adult, RT-PCR) PMID:37454282
- tax1bp3: (Hatching:Long-pec, RNA in situ) PMID:17394599; (Pharyngula:Prim-5, RNA in situ) PMID:17394599
- tbc1d10aa: (Larval:Day 5, RNA in situ) PMID:34843939; (Larval:Protruding-mouth, RNA in situ) PMID:34843939; 3 more
- tbc1d10c: (Larval:Day 5, RNA in situ) PMID:34843939; (Larval:Days 7-13, RNA in situ) PMID:34843939; 2 more
- tbc1d8b: (Pharyngula:Prim-5, RNA in situ) PMID:30661770
- tbl3: (Pharyngula:Prim-15, RNA in situ) PMID:22659140; (Larval:Protruding-mouth, RNA in situ) PMID:22659140
- tbr1b: (Adult, RNA in situ) PMID:19646228
- tbx2b: (Hatching:Long-pec, RNA in situ) PMID:18347092; (Adult, RT-PCR) PMID:34613771
- tbxta: (Pharyngula:Prim-5, RNA in situ) PMID:15084283
- tcf12: (Hatching:Long-pec, RNA in situ); (Pharyngula:High-pec, RNA in situ)
- tcf7l2: (Adult, RT-PCR) PMID:31829936; (Adult, western) PMID:17823612; 1 more
- tcima: (Pharyngula:Prim-25, RNA in situ) PMID:19684084; (Adult, RT-PCR) PMID:34236575
- tcimb: (Pharyngula:Prim-25, RNA in situ) PMID:19684084
- tdo2a: (Adult, RNA-seq) PMID:41456616
- tecpr2: (Larval:Day 4, RNA in situ) PMID:41298403; (Larval:Protruding-mouth, RNA in situ) PMID:41298403; 2 more
- tectb: (Adult, RT-PCR) PMID:21829695
- tenm3: (Larval:Days 7-13, RNA in situ) PMID:20212082; (Pharyngula:Prim-25, RNA in situ) PMID:10495292; 1 more
- tenm4: (Pharyngula:Prim-25, RNA in situ) PMID:10495292; (Pharyngula:Prim-5, RNA in situ) PMID:10495292
- terf1: (Adult, RT-PCR) PMID:28437249
- terf2: (Adult, RT-PCR) PMID:28437249
- terf2ip: (Adult, RT-PCR) PMID:28437249
- tert: (Adult, RT-PCR) PMID:21347393; (Adult, RT-PCR) PMID:18157659; 1 more
- tesmin: (Adult, RT-PCR) PMID:35293264
- tet1: (Adult, RT-PCR) PMID:24396069
- tet2: (Adult, RT-PCR) PMID:24396069
- tet3: (Adult, RT-PCR) PMID:24396069
- tfam: (Adult, RT-PCR) PMID:41463129; (Larval:Day 4, RNA in situ) PMID:22465854; 4 more
- tfap2a: (Segmentation:20-25 somites, RNA in situ); (Hatching:Long-pec, RNA in situ) PMID:22241841; 2 more
- tfap2b: (Hatching:Long-pec, RNA in situ) PMID:22241841
- tfap2e: (Hatching:Long-pec, RNA in situ) PMID:22241841
- tfcp2: (Adult, RT-PCR) PMID:34236575
- tfdp2 (transcription factor Dp-2): (Pharyngula:Prim-5, RNA in situ)
- tfe3a: (Larval:Protruding-mouth, RNA in situ) PMID:40577485
- tfeb: (Hatching:Pec-fin, RNA in situ) PMID:21932325; (Adult, RT-PCR) PMID:34188220; 2 more
- tfg: (Hatching:Long-pec, RNA in situ) PMID:35986567; (Larval:Protruding-mouth, RNA in situ) PMID:35986567; 1 more
- tfpi2: (Pharyngula:Prim-5, RNA in situ) PMID:23796905; (Larval:Protruding-mouth, RNA in situ) PMID:23796905; 1 more
- tgds: (Adult, RT-PCR) PMID:41159851
- tgfa: (Adult, RT-PCR) PMID:33279959; (Adult, western) PMID:33279959
- tgfbr1a: (Pharyngula:Prim-5, RNA in situ) PMID:17911384; (Hatching:Long-pec, RNA in situ) PMID:17911384
- tgfbr1b: (Hatching:Long-pec, RNA in situ) PMID:17911384; (Pharyngula:Prim-5, RNA in situ) PMID:17911384
- th: (Pharyngula:Prim-5, RNA in situ) PMID:17017510; (Larval:Day 5, immunohistochemistry) PMID:29044927; 26 more
- th2: (Larval:Days 7-13, RNA in situ) PMID:19603179; (Larval:Day 6, RNA in situ) PMID:34403568; 6 more
- thoc1: (Hatching:Long-pec, RNA in situ) PMID:32848183
- thraa: (Pharyngula:Prim-5, RNA in situ) PMID:24877564; (Adult, western) PMID:26802880; 4 more
- thrab: (Pharyngula:Prim-15, RNA in situ) PMID:24877564; (Hatching:Long-pec, RNA in situ) PMID:24877564; 2 more
- thrb: (Adult, RT-PCR) PMID:27580812
- thsd7aa: (Pharyngula:Prim-5, RNA in situ) PMID:27484901
- tia1: (Larval:Protruding-mouth, RNA in situ) PMID:30165106; (Hatching:Long-pec, RNA in situ) PMID:30165106; 1 more
- ticam1: (Adult, RT-PCR) PMID:18390719
- tigarb: (Pharyngula:Prim-5, RNA in situ) PMID:24027110; (Larval:Protruding-mouth, RNA in situ) PMID:24027110; 3 more
- timd4: (Adult, RT-PCR) PMID:32629311
- timp2a: (Hatching:Long-pec, RNA in situ) PMID:12736828
- tinf2: (Hatching:Long-pec, RNA in situ) PMID:35667242; (Larval:Protruding-mouth, RNA in situ) PMID:35667242; 2 more
- tiprl (TIP41, TOR signaling pathway regulator-like (S. cerevisiae)): (Pharyngula:Prim-25, RNA in situ) PMID:22841785
- tjp1a (tight junction protein 1a): (Hatching:Pec-fin, immunohistochemistry) PMID:18190700; (Hatching:Long-pec, RNA in situ) PMID:17632043; 2 more
- tjp1b: (Larval:Day 4, RNA in situ) PMID:17632043; (Hatching:Long-pec, RNA in situ) PMID:17632043
- tjp2a (tight junction protein 2a (zona occludens 2)): (Hatching:Long-pec, RNA in situ) PMID:17632043
- tjp2b: (Hatching:Long-pec, RNA in situ) PMID:17632043
- tjp3: (Hatching:Long-pec, RNA in situ) PMID:17632043
- tlcd3ba: (Pharyngula:Prim-5, RNA in situ) PMID:22566537
- tln2a: (Pharyngula:Prim-5, RNA in situ) PMID:26310270; (Pharyngula:High-pec, RNA in situ) PMID:26310270
- tln2b: (Pharyngula:Prim-5, RNA in situ) PMID:26310270; (Pharyngula:High-pec, RNA in situ) PMID:26310270
- tlr18: (Adult, RT-PCR) PMID:14687933
- tlr2: (Adult, RT-PCR) PMID:14687933
- tlr3: (Adult, RT-PCR) PMID:15829296
- tlr4ba: (Adult, RT-PCR) PMID:14687933; (Adult, RT-PCR) PMID:37509008
- tlr7: (Adult, RT-PCR) PMID:14687933
- tm9sf1: (Adult, RT-PCR) PMID:20820770
- tm9sf2: (Adult, RT-PCR) PMID:20820770
- tm9sf3: (Adult, RT-PCR) PMID:20820770
- tm9sf4: (Adult, RT-PCR) PMID:20820770
- tm9sf5: (Adult, RT-PCR) PMID:20820770
- tmem163a: (Hatching:Long-pec, RNA in situ) PMID:35455965
- tmem163b: (Hatching:Long-pec, RNA in situ) PMID:35455965
- tmem178bb: (Pharyngula:High-pec, RNA in situ); (Hatching:Long-pec, RNA in situ); 1 more
- tmem18: (Larval:Days 7-13, RNA in situ) PMID:33086065; (Larval:Day 4, RNA in situ) PMID:33086065; 2 more
- tmem216: (Adult, RT-PCR) PMID:32687549; (Larval:Protruding-mouth, RNA in situ) PMID:32687549
- tmem218: (Adult, RT-PCR) PMID:35137054
- tmem38a: (Adult, RT-PCR) PMID:36755921
- tmem38b: (Adult, RT-PCR) PMID:36755921
- tmem39b: (Adult, RT-PCR) PMID:36232766
- tmem43 (transmembrane protein 43): (Adult, RT-PCR) PMID:36076925
- tmem67 (transmembrane protein 67): (Segmentation:14-19 somites, RNA in situ) PMID:33574160
- tmie: (Pharyngula:Prim-5, RT-PCR) PMID:18330929; (Pharyngula:Prim-25, RT-PCR) PMID:18330929
- tmprss4a: (Adult, RT-PCR) PMID:21657981
- tmsb: (Adult, RT-PCR) PMID:30703548
- tmsb2: (Larval:Protruding-mouth, RNA in situ) PMID:24732964
- tmtops2a: (Larval:Protruding-mouth, RNA in situ) PMID:23000151; (Adult, expression assay) PMID:26450929
- tmtops2b: (Adult, expression assay) PMID:26450929
- tmtops3a: (Adult, expression assay) PMID:26450929
- tmtops3b: (Adult, expression assay) PMID:26450929
- tmtopsa: (Adult, expression assay) PMID:26450929
- tmtopsb: (Adult, expression assay) PMID:26450929; (Larval:Protruding-mouth, RNA in situ) PMID:23000151
- tncb: (Adult, northern) PMID:12867507
- tnfa: (Adult, RT-PCR) PMID:41463129; (Adult, RT-PCR) PMID:40305757; 9 more
- tnfb: (Larval:Days 21-29, RT-PCR) PMID:37183607; (Adult, RT-PCR) PMID:37183607; 5 more
- tnfrsf1a: (Pharyngula:Prim-5, RNA in situ) PMID:16888647
- tnfsf10: (Pharyngula:Prim-5, RNA in situ) PMID:16888647
- tnfsf18: (Adult, RT-PCR) PMID:19598108
- tnksa: (Hatching:Long-pec, RNA in situ) PMID:26169937; (Pharyngula:Prim-5, RNA in situ) PMID:26169937; 2 more
- tnksb: (Adult, RT-PCR) PMID:26169937; (Larval:Protruding-mouth, RNA in situ) PMID:26169937; 2 more
- tnr: (Larval:Protruding-mouth, immunohistochemistry) PMID:12867507; (Adult, northern) PMID:12867507
- tomm70: (Adult, RT-PCR) PMID:25022898
- top2b: (Larval:Day 4, RNA in situ) PMID:21610027
- tor1: (Adult, RT-PCR) PMID:23028827
- tp53: (Adult, western) PMID:33279959; (Adult, RT-PCR) PMID:15984772; 7 more
- tp53bp2a: (Adult, RT-PCR) PMID:24362258
- tp53bp2b: (Adult, RT-PCR) PMID:24362258
- tp63 (tumor protein p63): (Adult, RT-PCR) PMID:12859970
- tp73: (Segmentation:10-13 somites, RNA in situ) PMID:15541366; (Pharyngula:Prim-5, RNA in situ) PMID:15541366; 7 more
- tpbg: (Pharyngula:High-pec, RNA in situ); (Hatching:Long-pec, RNA in situ)
- tph1a: (Larval:Day 5, RNA in situ) PMID:27539857; (Adult, RT-PCR) PMID:27179881; 1 more
- tph2 (tryptophan hydroxylase 2 (tryptophan 5-monooxygenase)): (Larval:Day 5, RNA in situ) PMID:41097006; (Adult, RT-PCR) PMID:35501409; 3 more
- tpp1: (Adult, RT-PCR) PMID:28437249
- tpt1: (Pharyngula:Prim-5, RNA in situ)
- tra2b (transformer 2 beta homolog): (Adult, RT-PCR) PMID:25359609
- traf6: (Adult, RT-PCR) PMID:15829296; (Segmentation:26+ somites, RNA in situ) PMID:15829296
- trdmt1: (Pharyngula:Prim-5, RNA in situ) PMID:17289917
- trh (thyrotropin-releasing hormone): (Adult, RT-PCR) PMID:31882937
- trim13: (Adult, RT-PCR) PMID:21789205
- trim25: (Adult, RT-PCR) PMID:42103230; (Adult, RT-PCR) PMID:21789205
- trim33: (Adult, RT-PCR) PMID:21789205; (Pharyngula:Prim-5, RNA in situ)
- trim3a (tripartite motif containing 3a): (Pharyngula:Prim-15, RNA in situ) PMID:22300786; (Pharyngula:Prim-25, RNA in situ) PMID:22300786; 1 more
- trim59: (Adult, RT-PCR) PMID:21789205
- trim63a: (Adult, RT-PCR) PMID:25448676
- trim63b: (Adult, RT-PCR) PMID:25448676
- trim69: (Adult, RT-PCR) PMID:27031046
- trip11: (Pharyngula:Prim-5, RNA in situ) PMID:36459505
- trnt1: (Larval:Day 5, RNA in situ) PMID:26494905; (Hatching:Long-pec, RNA in situ) PMID:26494905; 1 more
- trpa1b: (Adult, RT-PCR) PMID:39587668
- trpc1: (Hatching:Pec-fin, RNA in situ) PMID:19320994; (Pharyngula:Prim-5, RNA in situ) PMID:24038627; 6 more
- trpc5a: (Hatching:Long-pec, RNA in situ) PMID:24038627; (Hatching:Long-pec, RNA in situ) PMID:19320994; 8 more
- trpc5b: (Larval:Protruding-mouth, RNA in situ) PMID:24038627; (Larval:Day 5, RNA in situ) PMID:24038627; 1 more
- trpc7b: (Hatching:Long-pec, RNA in situ) PMID:24038627; (Pharyngula:Prim-5, RNA in situ) PMID:24038627; 1 more
- trpm4a: (Adult, RT-PCR) PMID:26432160
- trpm6 (transient receptor potential cation channel, subfamily M, member 6): (Adult, RT-PCR) PMID:23636770
- trpv1: (Adult, RT-PCR) PMID:23943873
- trpv4: (Pharyngula:Prim-15, RNA in situ) PMID:17161658; (Adult, RT-PCR) PMID:23943873; 1 more
- trpv6: (Pharyngula:Prim-5, RNA in situ) PMID:15947067; (Adult, RT-PCR) PMID:23943873; 1 more
- tsc22d1: (Pharyngula:High-pec, RNA in situ); (Hatching:Long-pec, RNA in situ); 1 more
- tsga10: (Juvenile:Days 45-89, RNA in situ) PMID:32149372
- tspan36: (Adult, RT-PCR) PMID:24734316
- tspan3a: (Adult, RT-PCR) PMID:24734316
- tspan3b: (Adult, RT-PCR) PMID:24734316
- tspan7 (tetraspanin 7): (Pharyngula:High-pec, RNA in situ); (Hatching:Long-pec, RNA in situ)
- tspo: (Adult, RT-PCR) PMID:19723704
- ttc39c: (Pharyngula:High-pec, RNA in situ); (Hatching:Long-pec, RNA in situ); 1 more
- ttc7a: (Segmentation:10-13 somites, RNA in situ)
- ttpa: (Pharyngula:Prim-5, RNA in situ) PMID:23077608
- tuba1b: (Larval:Day 5, RNA in situ); (Pharyngula:Prim-25, RNA in situ); 4 more
- tuba5: (Adult, mass spec) PMID:24123299
- tuba8l3: (Larval:Days 14-20, RNA in situ) PMID:20692250
- tubb4bb: (Adult, RT-PCR) PMID:22507199
- tulp3: (Adult, RT-PCR) PMID:35397207
- tunar (TCL1 upstream neural differentiation-associated RNA): (Larval:Protruding-mouth, RNA in situ) PMID:24530304
- twf1b: (Hatching:Long-pec, RNA in situ); (Pharyngula:High-pec, RNA in situ)
- twist1b: (Segmentation:20-25 somites, RNA in situ) PMID:17685477; (Segmentation:14-19 somites, RNA in situ) PMID:17685477
- twnk: (Hatching:Long-pec, RNA in situ) PMID:22465854; (Pharyngula:Prim-5, RNA in situ) PMID:22465854; 3 more
- txndc12: (Adult, RT-PCR) PMID:30359749
- ubb: (Adult, RT-PCR) PMID:40470739
- ube2e2: (Pharyngula:Prim-15, RNA in situ); (Pharyngula:High-pec, RNA in situ); 2 more
- ube2ib: (Pharyngula:Prim-5, RNA in situ) PMID:19704416; (Pharyngula:Prim-5, RNA in situ) PMID:17035631; 1 more
- ube2l3a: (Segmentation:14-19 somites, RNA in situ)
- ube2m: (Larval:Protruding-mouth, RNA in situ); (Hatching:Long-pec, RNA in situ); 2 more
- ube3a: (Adult, RT-PCR) PMID:40470739; (Adult, RT-PCR) PMID:40930424; 1 more
- uchl1: (Adult, RT-PCR) PMID:22507199
- ucn1: (Adult, RT-PCR) PMID:19366623; (Adult, RT-PCR) PMID:18403048; 4 more
- ucn3l: (Larval:Protruding-mouth, RNA in situ) PMID:28939870; (Adult, RT-PCR) PMID:20533356
- ucp1: (Adult, RT-PCR) PMID:21464954
- ucp2: (Adult, RT-PCR) PMID:21464954
- ucp3: (Adult, RT-PCR) PMID:21464954
- ugt1a1: (Adult, RT-PCR) PMID:24728488
- ugt1b1: (Adult, RT-PCR) PMID:24728488
- ugt2a3: (Adult, RT-PCR) PMID:24728488
- ugt2a5: (Adult, RT-PCR) PMID:24728488
- ugt5a2: (Larval:Protruding-mouth, RNA in situ) PMID:23458150
- ugt5a5: (Adult, RT-PCR) PMID:24728488
- ugt5b2: (Adult, RT-PCR) PMID:24728488
- ugt5b4: (Adult, RT-PCR) PMID:24728488
- ugt5c3: (Adult, RT-PCR) PMID:24728488
- ugt5f1: (Adult, RT-PCR) PMID:24728488
- ugt5g1: (Adult, RT-PCR) PMID:24728488
- uhrf1: (Hatching:Long-pec, RNA in situ) PMID:23737474; (Larval:Day 5, RNA in situ) PMID:33465110
- unc119b: (Pharyngula:Prim-5, RNA in situ)
- unc45a: (Hatching:Long-pec, RNA in situ) PMID:23144999
- unc5a: (Hatching:Long-pec, RNA in situ) PMID:23806443; (Pharyngula:Prim-5, RNA in situ) PMID:23806443; 1 more
- unc5b: (Hatching:Long-pec, RNA in situ) PMID:17708418
- unc5cb (unc-5 netrin receptor Cb): (Pharyngula:Prim-5, RNA in situ) PMID:23806443; (Pharyngula:Prim-25, RNA in situ) PMID:23806443; 1 more
- unc5da: (Hatching:Long-pec, RNA in situ) PMID:23806443; (Pharyngula:Prim-25, RNA in situ) PMID:23806443; 1 more
- unc5db: (Pharyngula:Prim-5, RNA in situ) PMID:23806443; (Pharyngula:Prim-25, RNA in situ) PMID:23806443; 1 more
- uncx4.1 (Unc4.1 homeobox (C. elegans)): (Hatching:Long-pec, RNA in situ) PMID:31193955
- urp1: (Adult, RT-PCR) PMID:36736605
- urp2: (Adult, RT-PCR) PMID:21447629; (Adult, RT-PCR) PMID:36736605
- usb1: (Adult, RT-PCR) PMID:26522474
- ush1c: (Larval:Day 5, RNA in situ) PMID:21757509
- usp39: (Pharyngula:Prim-25, RNA in situ) PMID:21249182; (Pharyngula:High-pec, RNA in situ) PMID:21249182; 1 more
- usp9: (Hatching:Long-pec, RNA in situ) PMID:18041927
- utp3: (Pharyngula:Prim-5, RNA in situ) PMID:30773582
- uts2d: (Adult, RT-PCR) PMID:34655691
- uxs1 (UDP-glucuronate decarboxylase 1): (Larval:Protruding-mouth, RNA in situ) PMID:20226781; (Larval:Day 5, RNA in situ) PMID:20226781; 1 more
- valopa: (Adult, RT-PCR) PMID:18036148; (Larval:Protruding-mouth, RNA in situ) PMID:23000151; 1 more
- valopb: (Adult, expression assay) PMID:26450929; (Adult, RT-PCR) PMID:18036148
- vamp2: (Larval:Protruding-mouth, RNA in situ) PMID:19320994; (Pharyngula:Prim-15, RNA in situ) PMID:19320994; 5 more
- vangl2: (Pharyngula:Prim-5, RNA in situ) PMID:19013446
- vap (vascular associated protein): (Hatching:Long-pec, RNA in situ) PMID:22510405; (Pharyngula:Prim-25, RNA in situ) PMID:15827125
- vars1: (Larval:Protruding-mouth, RNA in situ) PMID:30755616; (Segmentation:14-19 somites, RNA in situ) PMID:30755616; 2 more
- vat1 (vesicle amine transport 1): (Adult, RNA-seq) PMID:41456616
- vax1: (Pharyngula:Prim-5, RNA in situ) PMID:26821229; (Pharyngula:High-pec, RNA in situ) PMID:26821229; 5 more
- vcam1b: (Pharyngula:High-pec, RNA in situ); (Hatching:Long-pec, RNA in situ) PMID:25745057; 1 more
- vcp: (Segmentation:20-25 somites, RNA in situ) PMID:22549779; (Segmentation:14-19 somites, RNA in situ) PMID:22549779; 10 more
- vdac1: (Adult, mass spec) PMID:24123299
- vdac2: (Hatching:Long-pec, RNA in situ); (Pharyngula:Prim-5, RNA in situ)
- vdra (vitamin D receptor a): (Adult, RT-PCR) PMID:23029160; (Adult, RT-PCR) PMID:28514663
- vdrb: (Adult, RT-PCR) PMID:23029160; (Adult, RT-PCR) PMID:28514663
- vegfaa: (Adult, RT-PCR) PMID:42103230; (Adult, RT-PCR) PMID:33279959; 7 more
- vegfab: (Pharyngula:Prim-5, RNA in situ) PMID:22903062
- vegfba (vascular endothelial growth factor Ba): (Pharyngula:Prim-5, RNA in situ) PMID:26483474; (Pharyngula:Prim-15, RNA in situ) PMID:26483474; 3 more
- vegfc: (Pharyngula:Prim-5, RNA in situ) PMID:22903062
- veph1 (ventricular zone expressed PH domain-containing 1): (Pharyngula:High-pec, RNA in situ); (Pharyngula:Prim-25, RNA in situ); 2 more
- vhl: (Adult, RT-PCR) PMID:27777301
- vim: (Adult, immunohistochemistry) PMID:9860133
- vip: (Adult, RT-PCR) PMID:18757498; (Larval:Protruding-mouth, RNA in situ) PMID:32581684; 1 more
- vipr1b: (Adult, RT-PCR) PMID:15713535; (Adult, RT-PCR) PMID:18757498
- vipr2: (Adult, RT-PCR) PMID:18757498
- vkorc1 (vitamin K epoxide reductase complex, subunit 1): (Adult, RT-PCR) PMID:25792234
- vkorc1l1: (Adult, RT-PCR) PMID:25792234
- vldlr: (Segmentation:20-25 somites, RNA in situ) PMID:22364494
- vmp1 (vacuole membrane protein 1): (Pharyngula:Prim-15, RNA in situ); (Hatching:Long-pec, RNA in situ); 2 more
- vps11 (VPS11 core subunit of CORVET and HOPS complexes): (Pharyngula:Prim-5, RNA in situ) PMID:21330665; (Segmentation:14-19 somites, RNA in situ) PMID:21330665
- vps39: (Pharyngula:Prim-5, RNA in situ) PMID:18077594
- vps9d1: (Segmentation:10-13 somites, RNA in situ)
- vsx2: (Hatching:Long-pec, RNA in situ) PMID:36250278
- wars1: (Pharyngula:Prim-5, RNA in situ) PMID:35815345
- wdhd1: (Pharyngula:Prim-5, RNA in situ) PMID:38850245
- wdr31: (Pharyngula:Prim-5, RNA in situ) PMID:37208194
- wdr36: (Adult, RT-PCR) PMID:18469340
- wdr37 (WD repeat domain 37): (Pharyngula:Prim-5, RNA in situ) PMID:31327510; (Larval:Protruding-mouth, RNA in situ) PMID:31327510
- wdr43 (WD repeat domain 43): (Larval:Protruding-mouth, RNA in situ) PMID:24497835; (Hatching:Long-pec, RNA in situ) PMID:24497835
- wdr81: (Segmentation:14-19 somites, RNA in situ) PMID:27390838; (Adult, RT-PCR) PMID:27390838
- wfs1a: (Larval:Day 4, RNA in situ) PMID:35325133; (Larval:Days 7-13, RNA in situ) PMID:35325133; 1 more
- wfs1b: (Larval:Day 4, RNA in situ) PMID:35325133; (Hatching:Long-pec, RNA in situ) PMID:35325133; 3 more
- wls: (Hatching:Long-pec, immunohistochemistry) PMID:25934698; (Pharyngula:Prim-5, immunohistochemistry) PMID:25934698; 2 more
- wnt1: (Pharyngula:Prim-5, RNA in situ) PMID:27050765
- wnt10a: (Pharyngula:Prim-5, RNA in situ) PMID:26713625
- wnt11: (Pharyngula:Prim-15, RNA in situ) PMID:31488837; (Pharyngula:Prim-25, RNA in situ); 1 more
- wnt11f2: (Pharyngula:Prim-5, RNA in situ) PMID:26713625
- wnt2: (Pharyngula:Prim-5, RNA in situ) PMID:26713625
- wnt2ba: (Pharyngula:Prim-5, RNA in situ) PMID:26713625
- wnt2bb: (Pharyngula:Prim-5, RNA in situ) PMID:26713625
- wnt3: (Adult, RT-PCR) PMID:37391856
- wnt3a: (Pharyngula:Prim-5, RNA in situ)
- wnt5a: (Pharyngula:Prim-5, RNA in situ) PMID:26713625
- wnt5b (wingless-type MMTV integration site family, member 5b): (Pharyngula:Prim-5, RNA in situ) PMID:26713625
- wnt7ba: (Larval:Day 4, RNA in situ) PMID:25098637; (Larval:Protruding-mouth, RNA in situ) PMID:25098637
- wnt9a: (Pharyngula:Prim-5, RNA in situ) PMID:26713625
- wnt9b: (Pharyngula:Prim-5, RNA in situ) PMID:26713625
- wrap73: (Adult, RT-PCR) PMID:33693649
- wsb1: (Adult, RT-PCR) PMID:18535746
- wtip: (Pharyngula:Prim-5, RNA in situ) PMID:23213452; (Hatching:Long-pec, RNA in situ) PMID:23213452; 1 more
- wu:fb16e05: (Larval:Day 5, RNA in situ); (Larval:Protruding-mouth, RNA in situ); 2 more
- wu:fb17b11: (Pharyngula:Prim-5, RNA in situ); (Segmentation:20-25 somites, RNA in situ); 5 more
- wu:fb19a03: (Segmentation:14-19 somites, RNA in situ); (Pharyngula:Prim-25, RNA in situ); 5 more
- wu:fb39a06: (Segmentation:20-25 somites, RNA in situ); (Larval:Day 5, RNA in situ); 4 more
- wu:fb63c04: (Pharyngula:Prim-25, RNA in situ); (Pharyngula:Prim-5, RNA in situ)
- wu:fb71f10: (Hatching:Long-pec, RNA in situ); (Larval:Protruding-mouth, RNA in situ)
- wu:fb82f03: (Pharyngula:Prim-25, RNA in situ)
- wu:fc18c07: (Pharyngula:Prim-25, RNA in situ); (Hatching:Long-pec, RNA in situ)
- wu:fc24e06: (Pharyngula:Prim-5, RNA in situ); (Larval:Protruding-mouth, RNA in situ); 4 more
- wu:fc51d09: (Larval:Protruding-mouth, RNA in situ); (Hatching:Long-pec, RNA in situ); 5 more
- wu:fc57f07: (Pharyngula:Prim-25, RNA in situ); (Hatching:Long-pec, RNA in situ)
- wu:fq19e02: (Larval:Protruding-mouth, RNA in situ); (Segmentation:14-19 somites, RNA in situ); 2 more
- wu:fq20e08: (Pharyngula:Prim-5, RNA in situ); (Pharyngula:Prim-25, RNA in situ); 4 more
- wu:fq27a10: (Larval:Day 5, RNA in situ); (Pharyngula:Prim-25, RNA in situ); 2 more
- wu:fq27d07: (Pharyngula:Prim-25, RNA in situ); (Larval:Protruding-mouth, RNA in situ); 1 more
- wu:fq33d10: (Hatching:Long-pec, RNA in situ); (Larval:Day 5, RNA in situ); 2 more
- wu:fq34f01: (Hatching:Long-pec, RNA in situ); (Larval:Day 5, RNA in situ); 1 more
- wu:fq39c09: (Larval:Protruding-mouth, RNA in situ)
- wu:fq41c07: (Hatching:Long-pec, RNA in situ); (Larval:Protruding-mouth, RNA in situ); 2 more
- wwp2: (Pharyngula:Prim-5, RNA in situ)
- xcr1b.3: (Adult, RT-PCR) PMID:19022503
- xgb (x globin): (Adult, RT-PCR) PMID:27407144; (Adult, RT-PCR) PMID:21949889
- xrcc5: (Pharyngula:Prim-5, RNA in situ) PMID:15914672
- yap1: (Segmentation:14-19 somites, RNA in situ) PMID:24598795; (Pharyngula:Prim-5, RNA in situ) PMID:24598795
- ypel3: (Pharyngula:Prim-5, RNA in situ) PMID:22566537
- ywhabl: (Adult, RT-PCR) PMID:22507199
- ywhae1: (Adult, mass spec) PMID:24123299; (Adult, RT-PCR) PMID:22507199; 1 more
- ywhag1 (3-monooxygenase/tryptophan 5-monooxygenase activation protein, gamma polypeptide 1): (Adult, RT-PCR) PMID:22507199
- ywhaz: (Larval:Protruding-mouth, RNA in situ) PMID:35501409; (Larval:Day 6, RNA in situ) PMID:35501409; 1 more
- yy1a: (Larval:Protruding-mouth, RNA in situ) PMID:26924789; (Pharyngula:Prim-5, RNA in situ) PMID:26924789; 1 more
- zbtb16a: (Adult, RT-PCR) PMID:26719025; (Pharyngula:Prim-25, RNA in situ) PMID:26719025; 2 more
- zbtb16b (zinc finger and BTB domain containing 16b): (Pharyngula:Prim-15, RNA in situ) PMID:26719025; (Larval:Protruding-mouth, RNA in situ) PMID:26719025; 2 more
- zc3h6: (Larval:Day 4, RNA in situ) PMID:29871925
- zeb2b: (Larval:Protruding-mouth, RNA in situ) PMID:21336163
- zfand5a: (Pharyngula:Prim-25, RNA in situ); (Hatching:Long-pec, RNA in situ)
- zfhx3b (zinc finger homeobox 3b): (Larval:Day 4, RNA in situ) PMID:29718741; (Larval:Day 5, RNA in situ) PMID:29718741; 2 more
- zfhx4: (Hatching:Long-pec, RNA in situ); (Pharyngula:High-pec, RNA in situ)
- zfp36l1a: (Segmentation:20-25 somites, RNA in situ); (Hatching:Long-pec, RNA in situ); 4 more
- zfpl1 (zinc finger protein-like 1): (Adult, RT-PCR) PMID:22210625
- zfpm1: (Larval:Day 4, RNA in situ) PMID:30611731; (Pharyngula:Prim-25, RNA in situ) PMID:30611731; 5 more
- zfx: (Hatching:Long-pec, RNA in situ) PMID:38325380; (Adult, RT-PCR) PMID:38325380; 1 more
- zfyve26: (Adult, RT-PCR) PMID:22801083; (Adult, western) PMID:39503232
- zfyve9a: (Hatching:Long-pec, RNA in situ) PMID:24307302; (Larval:Protruding-mouth, RNA in situ) PMID:24307302
- zgc:113210: (Adult, RT-PCR) PMID:19693699
- zgc:163069: (Adult, mass spec) PMID:24123299
- zgc:55558: (Adult, RT-PCR) PMID:18682746
- zic1: (Segmentation:10-13 somites, RNA in situ) PMID:11748837; (Hatching:Long-pec, RNA in situ) PMID:19323830; 3 more
- zic2a: (Adult, RT-PCR) PMID:34236575; (Hatching:Pec-fin, RNA in situ) PMID:30695021; 2 more
- zic3: (Segmentation:10-13 somites, RNA in situ) PMID:11748837
- zic4 (zic family member 4): (Larval:Protruding-mouth, RNA in situ) PMID:18191121
- zmynd11 (zinc finger, MYND-type containing 11): (Hatching:Pec-fin, RNA in situ) PMID:16456708; (Segmentation:26+ somites, RNA in situ) PMID:16456708; 1 more
- znf148: (Pharyngula:Prim-5, RNA in situ) PMID:16914492; (Segmentation:14-19 somites, RNA in situ) PMID:16914492
- znf219: (Adult, RT-PCR) PMID:24155663; (Adult, RT-PCR) PMID:34236575
- znf365: (Adult, RT-PCR) PMID:29042450; (Adult, western) PMID:29042450
- znf367: (Larval:Protruding-mouth, RNA in situ) PMID:25059688
- znf536: (Adult, RNA in situ) PMID:38331943; (Pharyngula:High-pec, RNA in situ); 2 more
- znf711: (Adult, RT-PCR) PMID:19117036; (Adult, western) PMID:19117036
- znf804a: (Pharyngula:Prim-25, RNA in situ) PMID:38850245
- zranb2: (Adult, RT-PCR) PMID:26740623
- zrsr2: (Pharyngula:Prim-5, RNA in situ) PMID:36142581; (Larval:Protruding-mouth, RNA in situ) PMID:36142581; 1 more

Identifier: ZFA:0000008
Parent terms: is a anatomical entity; is a cavitated compound organ; part of central nervous system
Child terms with annotated genes: hindbrain (2425); midbrain hindbrain boundary (528); brain vasculature (39); forebrain (3141); midbrain (2522); choroidal fissure (38); forebrain midbrain boundary (24); choroid plexus (13); cephalic flexure (1); supraoptic tract (4); brain nucleus (462); granule cell (41)
